Structure: proneural cluster
Species: Danio rerio
Database: Alliance of Genome Resources curated wild-type expression
Description: Cluster of cells in the neural plate that have the potential to become neuroblast.
Identifier: ZFA:0000068
Synonyms: proneural clusters
Parent terms: is a anatomical entity; is a embryonic structure; part of neural plate
Aspect: zebrafish anatomy

Genes expressed here (10):
- si:ch1073-184j22.2 (si:ch1073-184j22.2): (Segmentation:10-13 somites, RNA in situ); (Segmentation:1-4 somites, RNA in situ); 1 more
- zbtb10 (zinc finger and BTB domain containing 10): (Segmentation:5-9 somites, RNA in situ); (Segmentation:10-13 somites, RNA in situ); 1 more
- her12 (hairy-related 12): (Segmentation:5-9 somites, RNA in situ); (Segmentation:10-13 somites, RNA in situ); 1 more
- neurod1 (neuronal differentiation 1): (Segmentation:5-9 somites, RNA in situ)
- homeza (homeobox and leucine zipper encoding a): (Segmentation:1-4 somites, RNA in situ); (Segmentation:5-9 somites, RNA in situ); 1 more
- neurod4 (neuronal differentiation 4): (Segmentation:5-9 somites, RNA in situ)
- isl1a (ISL LIM homeobox 1a): (Segmentation:1-4 somites, RNA in situ) PMID:18058915
- dner (delta/notch like EGF repeat containing): (Segmentation:1-4 somites, RNA in situ) PMID:23328254
- ptgr2 (prostaglandin reductase 2): (Segmentation:5-9 somites, RNA in situ); (Segmentation:1-4 somites, RNA in situ); 1 more
- neurog1 (neurogenin 1): (Segmentation:10-13 somites, RNA in situ); (Segmentation:5-9 somites, RNA in situ); 2 more
